Eutolmus rufibarbis: curated Gene Ontology annotations
Source: UniProt-GOA
Evidence codes: EXP inferred from experiment

extracellular region (cellular component, GO:0005576)
- P0DQJ1 (U-Asilidin(1)-Eru1a): located in, EXP PMID:29303983
